Gene set: ULK1
Species: Homo sapiens
Database: Harmonizome dataset PhosphoSitePlus Substrates of Kinases
Description: unc-51 like autophagy activating kinase 1.  (NCBI Entrez Gene Database, 8408)
Link: http://www.ncbi.nlm.nih.gov/gene/8408
Set type: kinase
Association: substrate-kinase associations from low-throughput or high-throughput phosphoproteomics data
Measurement: association by data aggregation

Genes (8):
- ATG13 (autophagy related 13)
- ATG9A (autophagy related 9A)
- BECN1 (beclin 1)
- RPTOR (regulatory associated protein of MTOR complex 1)
- SDCBP (syndecan binding protein)
- SQSTM1 (sequestosome 1)
- STING1 (stimulator of interferon response cGAMP interactor 1)
- ULK1 (unc-51 like autophagy activating kinase 1)
